Disease: Binge-Eating Disorder
Species: Homo sapiens
Database: Rat Genome Database disease ontology annotations
Description: A disorder associated with three or more of the following: eating until feeling uncomfortably full; eating large amounts of food when not physically hungry; eating much more rapidly than normal; eating alone due to embarrassment; feeling of disgust, DEPRESSION, or guilt after overeating. Criteria includes occurrence on average, at least 2 days a week for 6 months. The binge eating is not associated with the regular use of inappropriate compensatory behavior (i.e. purging, excessive exercise, etc.) and does not co-occur exclusively with BULIMIA NERVOSA or ANOREXIA NERVOSA. (From DSM-IV, 1994)
Identifier: DOID:9008953
Synonyms: Binge-Eating Disorders
Parent terms: is a eating disorder
Evidence codes: EXP inferred from experiment; IAGP association of genotype and phenotype; ISO sequence orthology

Genes annotated directly (5):
- CNR1 (cannabinoid receptor 1): EXP from CTD PMID:23072421
- DRD1 (dopamine receptor D1): ISO PMID:28821448
- DRD2 (dopamine receptor D2): ISO PMID:28821448
- DRD4 (dopamine receptor D4): ISO PMID:28821448
- MC4R (melanocortin 4 receptor): IAGP PMID:12646666
